GSK2358994
Homo sapiens, Probes & Drugs

Targets (8):
- DCTPP1 (dCTP pyrophosphatase 1): inhibitor; biochemical pActivity 5.92
- NLK (nemo like kinase): inhibitor; biochemical pActivity 5.65
- PDXK (pyridoxal kinase): inhibitor; biochemical pActivity 5.71
- PIK3C3 (phosphatidylinositol 3-kinase catalytic subunit type 3): inhibitor; biochemical pActivity 8.04
- PIK3CA (phosphatidylinositol-4,5-bisphosphate 3-kinase catalytic subunit alpha): biochemical pActivity 5.6
- PIK3CB (phosphatidylinositol-4,5-bisphosphate 3-kinase catalytic subunit beta): inhibitor; biochemical pActivity 8.44; cellular pActivity 7.7
- PIK3CD (phosphatidylinositol-4,5-bisphosphate 3-kinase catalytic subunit delta): inhibitor; biochemical pActivity 7.85
- PIK3CG (phosphatidylinositol-4,5-bisphosphate 3-kinase catalytic subunit gamma): biochemical pActivity 5.6
